Phenotype: coronary-cameral fistula to heart right ventricle
Species: Mus musculus
Database: Mouse Genome Informatics, Mammalian Phenotype annotations of single-gene genotypes
Description: an abnormal communication between the terminus of a coronary artery, bypassing the myocardial capillary bed and entering the right ventricle
Identifier: MP:0011684
Synonyms: coronary-cameral fistula to right ventricle
Parent terms: is a abnormal heart right ventricle morphology; is a coronary-cameral fistula

Genes whose perturbation gives this phenotype (2):
- b2b773Clo: b2b773Clo/b2b773Clo
- Smarca4 (SWI/SNF related, matrix associated, actin dependent regulator of chromatin, subfamily a, member 4): Smarca4<b2b692Clo>/Smarca4<b2b692Clo>
